phospholipid binding
Homo sapiens, Harmonizome dataset GO Molecular Function Annotations 2015

Interacting selectively and non-covalently with phospholipids, a class of lipids containing phosphoric acid as a mono- or diester. (Gene Ontology, GO_0005543)

Link: http://amigo.geneontology.org/amigo/term/GO:0005543
Set type: molecular function

Genes (315):
SYTL5 MTM1 ZCCHC2 STOML2 TC2N APOM TULP3 WASHC2C SNX22 CYTH3 MCTP1 DOK7 SNX20 SYT2 PASK BPIFC PCTP RPH3A KCNJ2 ADAP2 SYT12 ARHGAP32 FRMPD4 RAPGEF6 GPAA1
NOXO1 C2CD4A BDH1 RPS6KC1 P2RX2 PSD AMER2 LDLRAP1 ANXA3 NISCH GBF1 ESYT3 ARFIP2 ANXA8L1 TWF1 KIF16B BAIAP2L2 PLA2G4A LYST NSMAF SNX2 APOH ANKFY1 ANXA9 OSBPL1A
CLVS2 SNX5 GAS6 SNX10 SYTL4 ANXA13 CPNE1 RACGAP1 SNX14 TTPA SNX3 APOA2 CCDC88A TRIM72 PLEKHA5 APOA1 PSD4 SNX31 BBS5 SPTBN1 CEACAM5 PON1 MCTP2 MYOF FCHO2
ANXA5 PAFAH2 CAVIN2 SYTL3 JPH2 SNX4 ANXA10 ALOX15 PIGU ASAP1 DPEP1 SYT7 PXDC1 ANXA6 NCF1 ZCCHC14 SNX25 LPAR3 GPR119 CERT1 ZFYVE16 SYTL1 SYTL2 AKT1 DAB2
CLVS1 PSD2 ZFYVE1 C2CD4B SNX24 VNN1 PXK PRKCI PLEKHA3 PHLDA3 F3 SYT14 SEC14L2 NR5A1 IQGAP1 ADAP1 DOC2B RAB35 RNF34 PLEKHA4 PLA2G15 APOC3 NR5A2 MITD1 VPS36
ARL6 SYT16 PLA2G7 SYT4 TIRAP CPTP SBF2 ZFYVE26 SNX30 ANXA8 PLEKHA1 NBEA PIGK PIK3C2A WDFY3 MYO10 SNAP91 NF1 C2CD5 ITPR3 SNX17 SYT13 GOLPH3 EPB41 TIAM1
SNX6 COMMD1 GPR12 PACSIN3 SH3YL1 IQGAP2 MAPKAP1 SNX33 PLEKHA8 SNX21 ABCA1 FRMPD2 APOC1 ITPR1 SCIN WDFY4 PICALM PARD3 ABCG1 SNX8 HIP1 SGIP1 MCF2L VIL1 TECPR1
KRIT1 DGKA APOB DOC2A DAPP1 BIN2 DAB2IP ARAP3 PLEKHF1 PLCB1 ARAP1 FES SNX1 SH3PXD2B SYT3 PACSIN2 KCNJ1 ANXA4 ARHGAP44 GRB7 ITPR2 PFN2 CPNE6 AGAP1 PEBP1
PACSIN1 SNX12 MAP1LC3A PLA2G4C AMPH GOLPH3L WDR45B EEA1 SNX27 GAB2 WIPI1 PLA2G2A NBEAL2 SNX16 BTK ZFYVE9 RAPGEF2 APOA5 BAD PTAFR ARFIP1 ESYT1 ESYT2 PFN1 THBS1
MICALL1 SEPTIN12 MARK1 ANXA11 F10 SNX7 SNX9 NCF4 SESTD1 RPH3AL SYT11 ARHGAP26 LRBA DYSF SYT8 APBA1 CHMP2A SNCA ARAP2 FERMT2 WDFY1 AMER1 ING2 SNX32 APOE
SYT9 CETP RS1 CPS1 MYO1G SPTBN2 ARHGAP9 PLEK SPTBN4 JCHAIN PIK3C2G TULP1 ARHGAP33 HIP1R MFGE8 RASAL1 THY1 CPNE3 LANCL2 HS1BP3 SNX29 PLD1 PLD2 OTC SNX13
CD300A SLC9A1 OGT TWF2 ANXA7 PLCD1 PCLO SNX15 SNX11 SYT17 ZFYVE28 SYT5 SYT6 GRK5 SNX18 SHC1 MYO1B ANXA2 WDR45 WIPI2 SCARB1 ANXA1 PHF12 FABP1 MPPE1
SYT1 SNX19 ZFYVE19 PREX1 LPAR1 ATP8B1 AXL SH3PXD2A VAMP2 MYO1E RAG2 PIK3C2B OPHN1 SERPINA5 SYT10
